Organism: Xenopus tropicalis
Source: Gene Ontology annotations
Aspect: cellular component
Evidence codes: IBA biological aspect of ancestor; IEA electronic annotation

Genes annotated directly (2):
- mbp: located in, IEA
- pllp (plasmolipin): located in, IEA

Genes annotated directly: is active in, IBA (4):
plp1, hsp90aa1, ermn, gpm6b

Further genes annotated to more specific terms (1):
ncmap

GO term: myelin sheath
An electrically insulating fatty layer that surrounds the axons of many neurons. It is an outgrowth of glial cells: Schwann cells supply the myelin for peripheral neurons while oligodendrocytes supply it to those of the central nervous system.
Identifier: GO:0043209
Parent terms: is a cellular anatomical structure
Child terms with annotated genes: compact myelin (1)
